regulation of extrinsic apoptotic signaling pathway in absence of ligand (GO:2001239)
Homo sapiens, miEAA, GO Annotations indirect mature

microRNAs (58):
- hsa-miR-10a-5p
- hsa-miR-1226-3p
- hsa-miR-124-3p
- hsa-miR-1249-5p
- hsa-miR-1281
- hsa-miR-1304-3p
- hsa-miR-1307-3p
- hsa-miR-133b
- hsa-miR-149-3p
- hsa-miR-149-5p
- hsa-miR-16-5p
- hsa-miR-181b-5p
- hsa-miR-185-5p
- hsa-miR-198
- hsa-miR-214-3p
- hsa-miR-296-3p
- hsa-miR-296-5p
- hsa-miR-3160-3p
- hsa-miR-3619-5p
- hsa-miR-3665
- hsa-miR-3689d
- hsa-miR-424-5p
- hsa-miR-4284
- hsa-miR-4306
- hsa-miR-4485-5p
- hsa-miR-4487
- hsa-miR-4510
- hsa-miR-4530
- hsa-miR-4638-5p
- hsa-miR-4644
- hsa-miR-4772-3p
- hsa-miR-503-5p
- hsa-miR-5192
- hsa-miR-558
- hsa-miR-561-5p
- hsa-miR-573
- hsa-miR-6127
- hsa-miR-6129
- hsa-miR-6130
- hsa-miR-6133
- hsa-miR-6134
- hsa-miR-634
- hsa-miR-6515-5p
- hsa-miR-6731-5p
- hsa-miR-6741-3p
- hsa-miR-6760-5p
- hsa-miR-6778-3p
- hsa-miR-6797-5p
- hsa-miR-6851-5p
- hsa-miR-6880-5p
- hsa-miR-6890-3p
- hsa-miR-744-5p
- hsa-miR-761
- hsa-miR-7847-3p
- hsa-miR-7854-3p
- hsa-miR-7977
- hsa-miR-8077
- hsa-miR-8085
